# Spemann organizer formation at the anterior end of the primitive streak

Organism: Mus musculus
Source: Gene Ontology annotations
Aspect: biological process
Evidence codes: IMP mutant phenotype

Formation of the specialized region at the anterior end of the primitive streak of the embryo that acts as the main signaling center establishing the body plan.

Genes annotated directly (1):
- Wnt3 (WNT family member 3): acts upstream of or within, IMP (results in formation of node) PMID:10431240

Identifier: GO:0060064
Synonyms: Spemann's organizer formation at the anterior end of the primitive streak
Parent terms: is a Spemann organizer formation
